# regulation of transforming growth factor beta2 production (GO:0032909)

Organism: Mus musculus
Source: miEAA, GO Annotations indirect mature

microRNAs (37):
- mmu-miR-129-5p
- mmu-miR-5101
- mmu-miR-144-3p
- mmu-miR-23a-3p
- mmu-miR-101a-3p
- mmu-miR-15a-5p
- mmu-miR-466l-5p
- mmu-miR-20b-5p
- mmu-miR-199a-5p
- mmu-miR-26a-5p
- mmu-miR-466k
- mmu-miR-7b-5p
- mmu-miR-106a-5p
- mmu-miR-140-5p
- mmu-miR-101b-3p
- mmu-miR-23b-3p
- mmu-miR-2136
- mmu-miR-200a-3p
- mmu-miR-27b-3p
- mmu-miR-466i-5p
- mmu-miR-107-3p
- mmu-miR-146b-5p
- mmu-miR-145a-5p
- mmu-miR-31-5p
- mmu-miR-495-3p
- mmu-miR-210-3p
- mmu-miR-136-5p
- mmu-miR-23b-5p
- mmu-miR-24-3p
- mmu-miR-324-3p
- mmu-miR-27a-3p
- mmu-miR-141-3p
- mmu-miR-335-3p
- mmu-miR-1192
- mmu-miR-122-5p
- mmu-miR-466d-5p
- mmu-miR-17-3p
